Disease: immunodeficiency 22
Species: Rattus norvegicus
Database: Rat Genome Database disease ontology annotations
Description: A severe combined immunodeficiency characterized by severe combined immunodeficiency, selective CD4 lymphopenia, and lack of CD28 expression on CD8+ T cells that has material basis in homozygous or compound heterozygous mutation in the LCK gene on chromosome 1p35.2.
Identifier: DOID:0111937
Synonyms: IMD22; SCID due to LCK deficiency; SCID due to lymphocyte-specific protein tyrosine kinase deficiency; severe combined immunodeficiency due to LCK deficiency; severe combined immunodeficiency due to lymphocyte-specific protein tyrosine kinase deficiency
Parent terms: is a autosomal recessive disease; is a severe combined immunodeficiency
Evidence codes: ISO sequence orthology

Genes annotated directly (1):
- Lck (LCK proto-oncogene, Src family tyrosine kinase): ISO from OMIM; ISO from ClinVar PMID:11904433
